# Mitochondrial inner membrane

Organism: Homo sapiens
Source: Enrichr library Jensen COMPARTMENTS
Set type: proteins located in a subcellular compartment
Resource: http://compartments.jensenlab.org/

Genes (484):
ABCA12, ABCA8, ABCA9, ABCB10, ABCB6, ABCB7, ABCB8, ABCD3, ACAA2, ACAD11, ACAD9, ACADVL, ACAT1, ACSL5, AFG3L2, AIFM1, AIFM3, AK2, ALAS2, ALDH18A1, ALDH3A2, APOO, APOOL, ATAD3A, ATAD3B,
ATP5F1A, ATP5F1B, ATP5F1C, ATP5F1D, ATP5F1E, ATP5F1EP2, ATP5MC1, ATP5MC2, ATP5MC3, ATP5ME, ATP5MF, ATP5MG, ATP5MGL, ATP5MJ, ATP5MK, ATP5PB, ATP5PD, ATP5PF, ATP5PO, AURKAIP1, BCL2L1, BCS1L, BDH1, BOK, C2orf15,
CABS1, CDS2, CHCHD1, CHCHD3, CHCHD6, CHDH, CKMT1A, CKMT1B, CKMT2, CLPX, CNP, COA1, COA3, COQ10A, COQ10B, COQ2, COQ3, COQ4, COQ5, COQ6, COQ7, COQ9, COX10, COX11, COX15,
COX18, COX4I1, COX4I2, COX5A, COX5B, COX6A1, COX6A2, COX6B1, COX6B2, COX6C, COX7A1, COX7A2, COX7A2L, COX7B, COX7B2, COX7C, COX8A, COX8C, COXFA4, COXFA4L2, COXFA4L3, CPOX, CPS1, CPT1A, CPT2,
CRAT, CRLS1, CSDE1, CYB5R3, CYC1, CYCS, CYP11A1, CYP11B1, CYP11B2, CYP24A1, CYP27A1, DAP3, DHFR2, DHODH, DHRS1, DMAC2L, DNAJC11, DNAJC15, DNAJC19, DUSP18, DUSP21, E7EVK2, ECI1, ECSIT, EFHD1,
ERAL1, ETFDH, EXOG, FAHD1, FECH, FGR, FOXRED1, FPGS, GATM, GCAT, GHITM, GOT2, GPAM, GPD2, GRPEL1, GRPEL2, GSTK1, GUF1, HADH, HADHA, HADHB, HCCS, HERC2, HIGD1A, HIGD2A,
HMGCL, HMGCS2, HSD3B1, HSD3B2, HSPD1, IDH2, IMMP1L, IMMP2L, IMMT, KGD4, KMO, L2HGDH, LDHD, LETM1, LETM2, LETMD1, LGALS3, LRRK2, MAIP1, MAOB, MCCC1, MCU, MCUB, MCUR1, MDH2,
MGST1, MICOS10, MICOS13, MICU1, MICU2, MPC1, MPC2, MPV17, MPV17L2, MRPL1, MRPL10, MRPL11, MRPL12, MRPL13, MRPL14, MRPL15, MRPL16, MRPL17, MRPL18, MRPL19, MRPL2, MRPL20, MRPL21, MRPL22, MRPL23,
MRPL24, MRPL27, MRPL28, MRPL3, MRPL30, MRPL32, MRPL33, MRPL34, MRPL35, MRPL36, MRPL37, MRPL38, MRPL39, MRPL4, MRPL40, MRPL41, MRPL42, MRPL43, MRPL44, MRPL45, MRPL46, MRPL47, MRPL48, MRPL49, MRPL50,
MRPL51, MRPL52, MRPL53, MRPL54, MRPL55, MRPL58, MRPL9, MRPS10, MRPS11, MRPS12, MRPS14, MRPS15, MRPS16, MRPS17, MRPS18A, MRPS18B, MRPS18C, MRPS21, MRPS22, MRPS23, MRPS24, MRPS25, MRPS26, MRPS27, MRPS28,
MRPS30, MRPS31, MRPS33, MRPS34, MRPS35, MRPS5, MRPS6, MRPS7, MRPS9, MRS2, MT-ATP6, MT-ATP8, MT-CO1, MT-CO2, MT-CO3, MT-CYB, MT-ND1, MT-ND2, MT-ND3, MT-ND4, MT-ND4L, MT-ND5, MT-ND6, MTARC1, MTARC2,
MTCH1, MTCH2, MTFP1, MTG1, MTG2, MTHFD2L, MYOC, NDUA7, NDUFA1, NDUFA10, NDUFA11, NDUFA12, NDUFA13, NDUFA2, NDUFA3, NDUFA5, NDUFA6, NDUFA7, NDUFA8, NDUFA9, NDUFAB1, NDUFAF1, NDUFAF2, NDUFAF3, NDUFAF4,
NDUFAF5, NDUFAF6, NDUFB1, NDUFB10, NDUFB11, NDUFB2, NDUFB3, NDUFB4, NDUFB5, NDUFB6, NDUFB7, NDUFB8, NDUFB9, NDUFC1, NDUFC2, NDUFC2-KCTD14, NDUFS1, NDUFS2, NDUFS3, NDUFS4, NDUFS5, NDUFS6, NDUFS7, NDUFS8, NDUFV1,
NDUFV2, NDUFV3, NIPSNAP1, NME4, NNT, NOA1, OCIAD2, OMA1, OPA1, OTC, OXA1L, PAM16, PARL, PDK4, PET100, PGS1, PHB1, PHB2, PINK1, PISD, PLA2G4A, PLA2G4B, PMPCA, PMPCB, PPIF,
PPOX, PRKAR2B, PRODH, PRODH2, PSEN1, PTCD3, PTPMT1, RDH13, RHBDL1, RHBDL2, RHBDL3, ROMO1, RPS3, RSAD2, SAMM50, SCO1, SCO2, SDHA, SDHB, SDHC, SDHD, SFXN1, SFXN2, SFXN4, SFXN5,
SHMT2, SIRT3, SIRT4, SIRT5, SLC25A1, SLC25A10, SLC25A11, SLC25A12, SLC25A13, SLC25A14, SLC25A15, SLC25A16, SLC25A18, SLC25A19, SLC25A2, SLC25A20, SLC25A21, SLC25A22, SLC25A23, SLC25A24, SLC25A25, SLC25A26, SLC25A27, SLC25A28, SLC25A29,
SLC25A3, SLC25A30, SLC25A31, SLC25A32, SLC25A33, SLC25A34, SLC25A35, SLC25A36, SLC25A37, SLC25A38, SLC25A39, SLC25A4, SLC25A40, SLC25A41, SLC25A42, SLC25A43, SLC25A44, SLC25A45, SLC25A47, SLC25A48, SLC25A5, SLC25A51, SLC25A52, SLC25A53, SLC25A6,
SLC3A1, SLC8B1, SLC9B2, SMDT1, SMIM20, SPNS1, SQOR, SRC, STAR, STAT3, STOML2, SUCLG1, SURF1, TAFAZZIN, TAMM41, THEM4, TIMM10, TIMM10B, TIMM13, TIMM17A, TIMM17B, TIMM21, TIMM22, TIMM23, TIMM23B,
TIMM44, TIMM50, TIMM8A, TIMM8B, TIMM9, TIMMDC1, TMEM11, TMEM126A, TMEM126B, TMEM70, TOMM22, TRAP1, TST, TTC19, TUFM, TYMS, UCP1, UCP2, UCP3, UQCC1, UQCC2, UQCC3, UQCR10, UQCR11, UQCRB,
UQCRC1, UQCRC2, UQCRFS1, UQCRH, UQCRQ, VDAC1, VDAC2, WDR93, YME1L1
